Relations of Homo sapiens ZNF496 in curated interaction databases, through Pathway Commons

ZNF496 interacts with ADAMTS13 (BioGRID) [PMID 33961781]; ARR3 (IntAct/BioGRID/HPRD) [PMID 16189514, 25416956, 32296183, 32814053]; C2CD4A (BioGRID) [PMID 33961781]; C2CD4B (BioGRID) [PMID 33961781]; CBX3 (BioGRID) [PMID 20176155]; CSNK2B (BioGRID) [PMID 33961781]; DUXAP10 (BioGRID) [PMID 33961781]; EDIL3 (IntAct/BioGRID) [PMID 28514442, 33961781]; FBL (IntAct/BioGRID) [PMID 26186194, 28514442, 33961781]; FBXO10 (BioGRID) [PMID 33961781]; FOXD4L6 (IntAct/BioGRID) [PMID 26186194, 28514442, 33961781]; GTF3C2 (IntAct/BioGRID) [PMID 28514442, 33961781]; HPSE2 (BioGRID) [PMID 33961781]; JADE2 (IntAct/BioGRID) [PMID 20211142]; NEUROG3 (IntAct/BioGRID) [PMID 28514442, 33961781]; NPM1 (IntAct/BioGRID) [PMID 30021884]; NR3C1 (IntAct/BioGRID) [PMID 20211142]; NSD1 (BioGRID/HPRD) [PMID 15169884]; PGBD1 (IntAct/BioGRID) [PMID 25910212, 32296183]; POLR3D (IntAct/BioGRID) [PMID 20211142]; PPAN (IntAct/BioGRID) [PMID 28514442, 33961781]; PPARG (IntAct/BioGRID) [PMID 20211142]; PRM2 (BioGRID) [PMID 33961781]; RAI1 (IntAct/BioGRID) [PMID 20211142]; RARA (BioGRID) [PMID 30021884].
ZNF496 interacts with RNF8 (IntAct/BioGRID) [PMID 32296183]; RPL10 (BioGRID) [PMID 33961781]; RPL27A (BioGRID) [PMID 33961781]; RPS2 (IntAct/BioGRID) [PMID 26186194, 28514442, 33961781]; SCAND1 (IntAct/BioGRID) [PMID 32296183]; SPRED1 (IntAct) [PMID 32814053]; SSX3 (IntAct/BioGRID) [PMID 20211142]; SUMO2 (IntAct/BioGRID) [PMID 19394292, 32296183]; SUMO3 (IntAct/BioGRID) [PMID 32296183]; SUPT5H (IntAct/BioGRID) [PMID 20211142]; TEX19 (BioGRID) [PMID 33961781]; TNP2 (BioGRID) [PMID 33961781]; TRIM28 (BioGRID) [PMID 20176155]; XAGE1A (IntAct/BioGRID) [PMID 28514442]; XAGE1B (IntAct/BioGRID) [PMID 28514442]; YY1AP1 (IntAct/BioGRID) [PMID 28514442, 33961781]; ZBTB34 (BioGRID) [PMID 33961781]; ZKSCAN4 (IntAct/BioGRID) [PMID 25416956, 26871637, 31515488, 32296183]; ZKSCAN8 (BioGRID) [PMID 33961781]; ZNF174 (BioGRID) [PMID 33961781]; ZNF232 (IntAct/BioGRID) [PMID 28514442, 33961781]; ZNF397 (IntAct/BioGRID) [PMID 26186194, 28514442, 33961781]; ZNF446 (IntAct/BioGRID/HPRD) [PMID 16189514, 25416956, 32296183]; ZNF483 (IntAct/BioGRID) [PMID 25416956, 28514442, 33961781]; ZSCAN1 (IntAct/BioGRID) [PMID 26186194, 28514442, 33961781].
ZNF496 interacts with ZSCAN12 (IntAct/BioGRID) [PMID 25416956]; ZSCAN20 (BioGRID) [PMID 33961781]; ZSCAN21 (IntAct/BioGRID) [PMID 25416956, 32296183]; ZSCAN22 (IntAct/BioGRID) [PMID 25416956, 31515488, 32296183]; ZZZ3 (IntAct/BioGRID) [PMID 20211142].